Gene set: Keratolytic winter erythema ORPHA:50943
Species: Homo sapiens
Database: Enrichr library Orphanet Augmented 2021
Set type: genes associated with a disease
Resource: http://www.orphadata.org/

Genes (101):
ENG TMEM127 SMPD1 TIMP2 EPAS1 HNMT LTBR CD14 LEPROT SLAMF8 GASK1B ATOSB RRAS GPNMB FCGRT ANPEP CTSL ITPRIPL2 MGAT1 TGFBR2 PDCD1LG2 C1QC LRP1 CPQ TBC1D2
C1QB MYOF MVP COL8A2 LRP10 PSAP TNS1 RNASE1 CTSZ CCL2 COPZ2 RIN2 FTL CD59 CD63 FAM20C CTSD GNPTG CTSA TGM2 PLD3 ACVRL1 S100A6 ANXA4 CSF1
CEBPD TPP1 MMP19 GNS CTSB FOSL2 TIMP1 PXDC1 PLAUR RAB7B IGFBP7 HMOX1 CYP27A1 EMP1 HGSNAT TMBIM1 GSN NPC2 C1QA CCL8 ECM1 TGFBI MMP14 IL13RA1 THBD
DAB2 CXCL1 CD68 SGK1 SLC31A2 LGALS3 VAMP3 SIRPA HSD11B1 TNS3 SFXN3 HEXB NDRG1 BRI3 TK2 CST3 TNFRSF1A FPR3 TCN2 MAN2B2 GRN GM2A TREM2 C3 TOM1
IL1R1
